2-dehydropantoate 2-reductase activity
Arabidopsis thaliana, Gene Ontology annotations

Catalysis of the reaction: (R)-pantoate + NADP+ = 2-dehydropantoate + H+ + NADPH.

Identifier: GO:0008677
Parent terms: is a oxidoreductase activity, acting on the CH-OH group of donors, NAD or NADP as acceptor
Aspect: molecular function
Evidence codes: IEA electronic annotation; TAS traceable author statement

Genes annotated directly (1):
- AT5G34780 (thiamine diphosphate-binding fold (THDP-binding) superfamily protein): enables, TAS PMID:14675432; IEA
